Organism: Mus musculus
Source: Gene Ontology annotations
Aspect: molecular function
Evidence codes: IBA biological aspect of ancestor; IDA direct assay; IEA electronic annotation; IMP mutant phenotype; ISO sequence orthology

Genes annotated directly (1):
- Atg7 (autophagy related 7): enables, IDA (has input Atg12) PMID:11890701; IMP PMID:20723759; IBA; IEA; 1 more

GO term: Atg12 activating enzyme activity
Catalysis of the activation of the small ubiquitin-related modifier APG12, through the formation of an ATP-dependent high-energy thiolester bond.
Identifier: GO:0019778
Parent terms: is a ubiquitin-like modifier activating enzyme activity
